Organism: Homo sapiens
Source: miEAA, Published Diseases mature

microRNAs (48):
hsa-miR-523-3p, hsa-miR-574-5p, hsa-miR-26b-5p, hsa-miR-145-3p, hsa-miR-520h, hsa-miR-491-5p, hsa-miR-486-5p, hsa-miR-92b-5p, hsa-miR-105-5p, hsa-miR-487b-3p, hsa-let-7f-5p, hsa-miR-625-5p, hsa-miR-412-3p, hsa-miR-92a-3p, hsa-miR-374b-5p, hsa-miR-223-3p, hsa-miR-513b-5p, hsa-miR-499a-5p, hsa-miR-1246, hsa-miR-16-5p, hsa-miR-26a-5p, hsa-miR-140-5p, hsa-miR-191-5p, hsa-miR-212-3p, hsa-miR-142-5p,
hsa-miR-659-3p, hsa-miR-1200, hsa-miR-142-3p, hsa-miR-1299, hsa-miR-630, hsa-miR-1256, hsa-miR-146b-3p, hsa-miR-579-3p, hsa-miR-1183, hsa-miR-224-5p, hsa-miR-501-5p, hsa-miR-876-5p, hsa-miR-376a-5p, hsa-miR-1915-5p, hsa-miR-1206, hsa-let-7g-5p, hsa-miR-323a-5p, hsa-miR-1268a, hsa-miR-148b-5p, hsa-miR-134-5p, hsa-miR-595, hsa-miR-1225-5p, hsa-miR-96-5p

microRNA set: tumor of stomache upregulated
